TH (Homo sapiens): relations recorded in MSigDB transcription factor motif sets

TH has its expression controlled by ATF1; ATF2 [PMID 12196528]; ATF3; CREB1; JUN [PMID 7909583, 9038229].